Set: purine deoxyribonucleosides salvage
Species: Homo sapiens
Database: Harmonizome dataset HumanCyc Pathways
Link: http://humancyc.org/HUMAN/NEW-IMAGE?type=PATHWAY&object=PWY-7224
Set type: pathway
Association: protein-pathway associations from curated pathways
Measurement: association by literature curation

Genes (10):
- NME3 (NME/NM23 nucleoside diphosphate kinase 3)
- AK5 (adenylate kinase 5)
- NME4 (NME/NM23 nucleoside diphosphate kinase 4)
- DGUOK (deoxyguanosine kinase)
- NME1 (NME/NM23 nucleoside diphosphate kinase 1)
- NME6 (NME/NM23 nucleoside diphosphate kinase 6)
- DCK (deoxycytidine kinase)
- GUK1 (guanylate kinase 1)
- NME7 (NME/NM23 family member 7)
- NME5 (NME/NM23 family member 5)
